Organism: Homo sapiens
Source: TransmiR v3, literature

Activated microRNAs (3):
- hsa-mir-146b: PMID 23733368
- hsa-mir-195: PMID 20156358
- hsa-mir-146a: PMID 23733368

Transcription factor: EGR3 (early growth response 3)
